Relations of Homo sapiens APBB2 in curated interaction databases, through Pathway Commons

APBB2 interacts with ABHD17C (IntAct) [PMID 32814053]; ADCYAP1 (IntAct/BioGRID) [PMID 28514442]; AKAP1 (IntAct/BioGRID) [PMID 26186194, 28514442, 33961781]; AKR7A2 (IntAct) [PMID 32814053]; AP2B1 (IntAct) [PMID 32814053]; APBB1 (IntAct/BioGRID) [PMID 26186194, 28514442, 33961781]; APLP1 (IntAct/BioGRID) [PMID 26186194, 28514442, 33961781]; APLP2 (IntAct/BioGRID/HPRD) [PMID 8071334, 8855266, 26186194, 28514442, 33961781]; APOL2 (IntAct/BioGRID) [PMID 26186194, 28514442, 33961781]; APP (IntAct/BioGRID/HPRD) [PMID 8855266, 14527950, 26186194, 28514442, 30664241, 31413325 and 3 more]; AQP12B (BioGRID) [PMID 33961781]; ARFGAP1 (IntAct) [PMID 32814053]; ARL16 (IntAct) [PMID 32814053]; ASCL4 (IntAct) [PMID 32814053]; ASIC4 (IntAct) [PMID 32814053]; ASIP (BioGRID) [PMID 33961781]; ATF3 (IntAct) [PMID 32814053]; ATG16L1 (BioGRID) [PMID 37689310]; ATG9A (BioGRID) [PMID 34369648]; ATP7A (IntAct/BioGRID) [PMID 26186194, 28514442, 33961781]; B3GAT1 (BioGRID) [PMID 34079125]; BBLN (IntAct) [PMID 32814053]; BIRC5 (IntAct) [PMID 32814053]; BMF (IntAct) [PMID 32814053]; CAMK2A (IntAct) [PMID 32814053].
APBB2 interacts with CAV1 (BioGRID) [PMID 34079125]; CCN6 (IntAct/BioGRID) [PMID 26186194, 28514442, 33961781]; CCNC (IntAct) [PMID 32814053]; CDS2 (IntAct) [PMID 32814053]; CKAP4 (BioGRID) [PMID 34079125]; CXADR (BioGRID) [PMID 34079125]; DAXX (IntAct) [PMID 32814053]; DLX3 (IntAct) [PMID 32814053]; DPF1 (IntAct) [PMID 32814053]; E2F8 (IntAct) [PMID 32814053]; EBAG9 (BioGRID) [PMID 34079125]; EGFR (IntAct/BioGRID) [PMID 16273093, 24658140, 25402006, 31980649]; ELL2 (IntAct) [PMID 32814053]; ENKUR (IntAct) [PMID 32814053]; ESRP1 (IntAct) [PMID 32814053]; EYA3 (IntAct) [PMID 32814053]; FANCG (IntAct) [PMID 32814053]; FGFR1 (IntAct/BioGRID) [PMID 35384245]; FGFR2 (IntAct/BioGRID) [PMID 35384245]; FGFR4 (IntAct/BioGRID) [PMID 35384245]; FMN2 (IntAct/BioGRID) [PMID 26186194, 28514442, 33961781]; FOXR1 (IntAct) [PMID 32814053]; FRMD6 (IntAct) [PMID 28514442]; FYN (IntAct) [PMID 32814053]; GAN (BioGRID) [PMID 26460568].
APBB2 interacts with GJA1 (BioGRID) [PMID 34079125]; GJD3 (BioGRID) [PMID 34079125]; GOPC (IntAct/BioGRID) [PMID 26186194, 28514442, 33961781]; HDAC10 (IntAct) [PMID 32814053]; HGFAC (IntAct/BioGRID) [PMID 28514442]; HK3 (IntAct) [PMID 32814053]; HLA-DRB3 (BioGRID) [PMID 33961781]; HNRNPL (BioGRID) [PMID 28611215]; HOXA5 (IntAct) [PMID 32814053]; HSPA8 (IntAct/BioGRID) [PMID 26186194, 28514442, 33961781]; HTT (IntAct) [PMID 17500595]; IFITM1 (BioGRID) [PMID 34709727]; IFITM3 (BioGRID) [PMID 34709727]; IQSEC1 (IntAct) [PMID 32814053]; KCTD15 (IntAct) [PMID 32814053]; KCTD17 (IntAct) [PMID 32814053]; KLC3 (IntAct) [PMID 32814053]; KRTAP19-1 (IntAct) [PMID 32814053]; KRTAP8-1 (IntAct) [PMID 32814053]; LAMP1 (IntAct/BioGRID) [PMID 29568061]; LAMTOR1 (BioGRID) [PMID 34079125]; LDHAL6B (IntAct/BioGRID) [PMID 26186194, 28514442, 33961781]; LINC00518 (IntAct) [PMID 32814053]; MANF (IntAct) [PMID 32814053]; MAPK8 (BioGRID) [PMID 17567906].
APBB2 interacts with MECOM (IntAct) [PMID 32814053]; MEOX1 (IntAct) [PMID 32814053]; MGARP (IntAct) [PMID 32814053]; MKRN3 (IntAct) [PMID 32814053]; MRFAP1 (IntAct) [PMID 32814053]; MRPL1 (BioGRID) [PMID 26496610]; MRTFA (IntAct) [PMID 32814053]; MSRB2 (IntAct) [PMID 32814053]; MYLIP (IntAct) [PMID 32814053]; NAIF1 (IntAct) [PMID 32814053]; NCK1 (BioGRID) [PMID 26496610]; NCKAP1 (IntAct) [PMID 32814053]; NFKB1 (BioGRID) [PMID 17567906]; NRF1 (IntAct) [PMID 32814053]; NRP1 (BioGRID) [PMID 34709727]; NXT2 (IntAct) [PMID 32814053]; OIP5 (IntAct) [PMID 32814053]; OPTN (IntAct) [PMID 32814053]; OSBPL2 (IntAct/BioGRID) [PMID 26186194, 28514442, 33961781]; OTULINL (BioGRID) [PMID 31056421]; PACS1 (IntAct) [PMID 32814053]; PCMT1 (IntAct) [PMID 32814053]; PER1 (IntAct) [PMID 32814053]; PIAS1 (IntAct) [PMID 32814053]; PITX1 (IntAct) [PMID 32814053].
APBB2 interacts with PLEKHG7 (IntAct) [PMID 32814053]; POLR3F (IntAct) [PMID 32814053]; PPP1R16A (IntAct) [PMID 32814053]; PRKACA (IntAct) [PMID 32814053]; PRUNE2 (IntAct) [PMID 32814053]; QTRT1 (IntAct/BioGRID) [PMID 26186194, 28514442, 33961781]; RAB11A (BioGRID) [PMID 34079125, 37232246]; RAB25 (BioGRID) [PMID 37232246]; RAB35 (BioGRID) [PMID 34079125]; RAB3B (BioGRID) [PMID 34079125]; RAB5A (BioGRID) [PMID 34079125]; RAB6C (IntAct) [PMID 32814053]; RAB7A (BioGRID) [PMID 34432599]; RAB9A (BioGRID) [PMID 34079125]; RAP1GDS1 (IntAct/BioGRID) [PMID 26186194, 28514442, 33961781]; RNF183 (IntAct) [PMID 32814053]; SAP30 (IntAct) [PMID 32814053]; SAR1A (BioGRID) [PMID 35844135]; SASS6 (IntAct) [PMID 32814053]; SEC61B (BioGRID) [PMID 34079125]; SFTPC (BioGRID) [PMID 33961781]; SHLD1 (IntAct) [PMID 32814053]; SLC6A13 (IntAct) [PMID 32814053]; SMAD4 (BIND/HPRD) [PMID 15761153]; SMURF1 (BIND/HPRD) [PMID 15761153].
APBB2 interacts with SORT1 (BioGRID) [PMID 26496610]; SOX7 (IntAct) [PMID 32814053]; SPATA12 (IntAct) [PMID 32814053]; SPATA2L (IntAct) [PMID 32814053]; SPMIP4 (IntAct) [PMID 32814053]; SPRED2 (IntAct) [PMID 32814053]; STAM2 (IntAct) [PMID 32814053]; STX4 (BioGRID) [PMID 34079125]; STX6 (BioGRID) [PMID 34079125]; STX7 (BioGRID) [PMID 34079125]; SULT4A1 (IntAct) [PMID 32814053]; SUMF2 (IntAct) [PMID 32814053]; SYDE1 (BioGRID) [PMID 33961781]; SYDE2 (IntAct/BioGRID) [PMID 26186194, 28514442, 33961781]; SYNCRIP (BioGRID) [PMID 26496610]; TBC1D2B (IntAct/BioGRID) [PMID 26186194, 28514442, 33961781]; TBC1D4 (IntAct/BioGRID) [PMID 26186194, 28514442, 33961781]; TDG (IntAct) [PMID 32814053]; TIGD1 (IntAct) [PMID 32814053]; TMEM30B (IntAct/BioGRID) [PMID 28514442, 33961781]; TMT1A (BioGRID) [PMID 34079125]; TMUB2 (IntAct) [PMID 32814053]; TP53 (BioGRID) [PMID 17567906]; TRADD (BioGRID) [PMID 17567906]; TUBA1A (BioGRID) [PMID 26186194].
APBB2 interacts with UBE2V1 (IntAct) [PMID 32814053]; VAV1 (IntAct/BioGRID) [PMID 28514442]; VCF2 (IntAct) [PMID 32814053]; VDAC2 (IntAct) [PMID 32814053]; VIRMA (BioGRID) [PMID 29507755]; VSX2 (IntAct) [PMID 32814053]; WDR41 (IntAct/BioGRID) [PMID 26186194, 28514442, 33961781]; WFDC8 (BioGRID) [PMID 33961781]; WWOX (BioGRID) [PMID 17567906]; ZBTB17 (IntAct) [PMID 32814053]; ZFYVE19 (IntAct) [PMID 32814053]; ZHX1-C8orf76 (IntAct) [PMID 32814053]; ZMAT2 (IntAct) [PMID 32814053]; ZNF366 (IntAct) [PMID 32814053]; ZNF488 (IntAct) [PMID 32814053]; ZNG1A (BioGRID) [PMID 26186194]; ZNG1C (IntAct) [PMID 32814053]; ZNHIT1 (IntAct) [PMID 32814053].